Gene set: SMALL INTESTINE
Species: Homo sapiens
Database: Enrichr library TISSUES Experimental 2025
Set type: genes or proteins expressed in a tissue or cell type
Resource: https://tissues.jensenlab.org/Search

Genes (2537):
MYCBP, UGT2B7, COQ6, UCHL5, PRG2, PKD2L1, PLEKHA7, CTNNA3, XPNPEP3, PRRG3, TREML4, P4HB, TCIRG1, DNASE1L2, TRAF3IP2, SMIM20, PLCB3, TERB2, DNM2, LCT, MAGI1, ATP1A4, GAST, SLC12A7, DNAI4,
CD69, TACR1, ITPR3, KLF13, LRRC74A, USH1G, TPP2, SLC67A1, DRC11, CNIH3, LRTM1, RAB43, MLPH, H3-3B, AARS1, TP53AIP1, ABR, ANKRD49, CDK18, REG1A, TBX20, LXN, SF3B6, PLCB2, TMEM273,
ACADSB, ARRDC5, ALYREF, CYB561D2, OR2K2, ATP8B3, ERH, ECH1, FASLG, F2RL1, ZNF71, RIMS2, NARS1, WFDC8, CAPN7, ATP5MK, AREL1, EPSTI1, RAB5IF, IL20, C1QTNF12, PPIB, CFAP251, NR1H4, TSPAN14,
DDX23, CABP1, OR10Q1, DLX2, LOC400499, AP3S1, JMJD8, LGALS1, MAP3K19, MCMDC2, RPS19, RRP7A, SHROOM2, MIGA2, PLS1, MRAP, ENTPD5, ZNF530, PALLD, TUSC3, RRM1, RPS25, NDRG1, GLRX3, RPL37,
MTUS2, ZDHHC20, PAQR8, SIL1, JDP2, FCHO2, RGS7, ADGRG7, MUC20, SYPL1, AADACL4, PTPRC, SREBF1, MADD, S100A5, PTMS, PTGES3, GSR, SCGB1D1, MFSD11, FLT3, PARP3, ZNF541, SLC9C1, OSGEP,
CNTN6, WNT9A, MTCH1, GOLPH3L, CDH18, LHX1, ARHGDIG, EPS8, LRFN2, UBE2D3, PAQR3, AKR7A3, LPIN2, KRT18, CRTAM, TP53I13, SLC29A1, PAXX, METTL21C, TOMM20, ATP5PF, FOLH1, ANO7, ALLC, CDK5RAP1,
FNDC8, CYSTM1, IRX6, NRN1L, CLDN2, RPL14, RNF121, H1-3, SLC6A15, RDH10, LRRC26, TRAPPC6A, DIAPH1, TMED9, DGKQ, MRPL44, ACSS1, CNN2, ARHGAP12, GALT, THOC6, DKK1, SDHAF2, GOLGA8A, FOXS1,
DSG2, RDH14, ZMYND10, CAMK1G, CTSE, CTSV, KCNE5, TTC38, RPL5, PLEKHG4B, CRELD1, SLC16A5, NLRP9, GATAD1, SLC25A28, BAK1, LRIT2, RPS11, TP53I3, PNLIP, TMC4, FTL, LARP4B, ACOT8, PPWD1,
POLR1D, FARSA, LYPD1, SYNPO2L, SYCP2, HNRNPD, MAB21L3, SLC15A5, U2AF1, LPCAT4, MKKS, JPH3, MAPK4, CALHM3, OR10Z1, TMEM59, NDUFV3, GBP7, ZNF280D, FAM162A, CORO2A, GPR183, ITPRIPL1, PDXDC1, FXYD4,
PKP3, HSP90B1, VIL1, RPS13, RAB5B, PGPEP1, TESK1, UAP1, KRTCAP3, S1PR4, DTWD1, RDH13, AMTN, OVCH1, ADAM29, TBCA, KXD1, OR6B1, S100A11, KCNJ10, NAALAD2, ARG2, POMP, LIMD2, GPR137C,
ST8SIA2, NIT2, RBKS, ATXN3L, DAB2IP, SOX8, IFNB1, KCNC3, POLE4, GP2, IP6K2, ZAR1L, PKP4, PRR33, NPIPA2, CDHR4, CCL28, MAD2L1BP, ADAMTS20, SPECC1, RLN3, SOBP, EIF3F, ANKH, ZMIZ1,
MSANTD1, TGM5, CA9, RFPL4A, MANSC1, COL4A2, COA6, HTR1E, ANXA5, FGL1, COX6A1, SAFB, FREM2, PLEKHA1, SPEF1, BCAS1, SCAPER, EIF3G, MPPE1, PDHX, NKX3-2, GTPBP6, IL16, DCST1, HIF1A,
FAM186B, CCT3, SLC6A5, NR5A2, MRPS14, PPFIA2, MTTP, HARS1, NSUN2, SEMA3E, SECTM1, AGMO, ZNF207, PCMTD1, CELF1, SAP30L, REG1B, FABP6, PDE11A, CTSG, NEK6, TMEM62, DES, ENDOD1, RPS28,
MT1M, C2CD4B, ARHGAP32, TM7SF3, SYT6, TMEM233, CYP4F12, NPIPA9, DCAF8L1, TFCP2L1, RNF17, INSIG2, IRX1, PTCH2, UGT2B10, KLHL34, GNA13, RPL28, RRP36, PDK2, CIMIP2A, AKT1S1, HDAC10, CRPPA, TET1,
CHCHD2, TIMM10, METTL23, ENTREP2, FLAD1, KIF18A, PGLYRP4, ATP6V0A1, LRIT3, MPEG1, U2AF1L4, ATP5PO, FAM76B, SRSF1, PLPPR5, EDA, BPIFB3, IRS4, NUDT5, GBA1, LYPD3, ACBD6, HMX2, UGT2A3, ARHGAP39,
FSIP1, TMEM94, ULK3, PFDN5, TPRG1L, NSMCE2, CD37, ZNF454, EIF4A2, PEX19, RPS15A, MARK2, ZNF266, RPL32, EHMT1, DLX3, RRN3, CENPI, SURF6, GOLIM4, ANXA9, NDUFA9, PDZD11, INPP5D, PPIL2,
HMG20B, B3GNT8, KAT5, DDAH2, CIRBP, KEL, IAH1, CORO7-PAM16, PPP1R14B, ADI1, TDRD1, HLA-C, CARMIL1, FKBP9, TSC22D1, AMZ1, NEU2, OR4K15, DEFA5, PLSCR2, KLHDC8A, DVL2, FOXN4, EIF1, FJX1,
RPL7, CCDC91, FASTKD1, SLC39A4, PRP4K, PLXNB2, NDUFB11, DYNC2LI1, TOMM7, MICALL2, CDC34, TAOK3, ZNF771, LRRC4, TAGLN2, KCNA5, HLA-E, EXTL1, SLC22A11, ZNF3, LCOR, CFAP61, FFAR3, LIPF, MPPED2,
CES5A, C2CD5, C1QL2, EMC4, YKT6, SDR16C5, JAGN1, ZNF638, DPM1, ZNF90, BANF2, RNF187, ITGB2, SRP9, SH2D3A, SLX4IP, ZFHX3, ZFHX2, CHMP2A, SLC47A1, AP1M2, CRACR2B, TMA7, PIH1D2, MTRES1,
MTUS1, MYO1A, ZNF233, GRTP1, PIGF, DNAH10, PLD6, OR8S1, ADAM22, CAV3, PIP4P1, LRRC38, POLL, MAU2, SCGB2B2, SHROOM3, AK3, SLC5A1, ADGRF4, ESRP2, SBF1, INPPL1, ORMDL3, NMT1, CD320,
CNBD2, HADHA, NMNAT2, KPNA7, TMOD3, CHST8, RAB4B, SLCO1A2, HNRNPA2B1, IL10RA, SGCB, KCNQ1, PMPCB, SLC35A5, CKMT1B, OR51M1, RAB10, TRPV4, EIF2B4, SLC22A23, MARCHF10, HMGCS2, ADAD1, ZNF667, SYNPO2,
ACE, MX1, GPR35, RAB18, PRTG, COQ4, NLRP7, FUOM, WASHC5, EPS8L2, ARHGAP40, DDAH1, FRMPD1, NCAPH2, MCF2, VPS35, CNN1, WAPL, PDZD9, STC2, CD302, AIRE, CLINT1, HNF4G, ABCA12,
HPS1, GTF2A2, SNRNP35, TRIM55, GARIN1B, PMVK, CST9, TDP2, TM4SF5, PCLAF, DNAAF6, PRDX1, ARSL, BAIAP2L2, SLC52A2, TMEM218, CANX, CARD14, ZNF816-ZNF321P, BTBD8, CLDN6, ZNF302, HLA-DMA, EIF3K, CFAP299,
ACO2, BACE2, RHOBTB2, SPSB1, TMED4, FSIP2, HSD17B11, OLA1, GHITM, BEST3, ARCN1, BEND4, M1AP, OSBPL7, PABIR2, CALN1, PTTG1IP, IFT25, EIF6, ZNF648, RGN, PRR36, DCAF5, CNTNAP3B, TMEM154,
CRH, QARS1, CDC20B, PRRC1, CSDC2, SLC1A6, ASTL, SCN9A, S100G, ACSL5, CDHR5, BCCIP, C1QTNF4, MPHOSPH8, DISP3, ORMDL1, RNF213, PHF3, ADAM30, PURG, CARD16, HIP1R, PRAC1, PLPP2, LASP1,
MAN1B1, BRPF3, CD300LG, PSME1, MCM3AP, HAUS4, HSD17B12, DSC3, ACOT6, LAP3, KIAA1549, SARAF, MOV10, SEC11A, ATP6V1F, TUFM, DEPDC7, RPL31, EIF3J, GORASP1, TMSB10, MFSD6, CRACD, TPRA1, HIGD2A,
PAFAH1B2, ERP29, NUP98, SMARCD2, ZRANB3, KRT40, RAD21, TMEM54, TNFRSF1A, PSME2, TLDC2, SSX2IP, ENOX1, EPHA1, UPP1, NDP, LEAP2, SHISA6, MARCKS, LRRFIP2, WEE2, TMPRSS11D, RNF14, LRRTM3, TMEM205,
DNAJC22, AP1G1, GPR139, FBLN7, NR2F2, LRBA, NTN4, PGAP6, OTUD6A, GTF2B, CNNM3, TRAM1L1, KCNJ2, PSMB6, SFRP5, INSRR, SOFU1, NUB1, CD1B, SMIM7, F13A1, SESTD1, DCN, RAPSN, COMTD1,
MISP, VPS37B, COMT, HNRNPA3, PFN1, SUGP1, ARHGDIB, KCNJ13, SFI1, CWC25, GARIN4, GALK1, SULT1A1, VHL, SIAE, GYS1, IFT20, FAM9B, CLCA1, RTF2, DENND4C, ZNF497, CLIC1, RPL6, CDH17,
SCN2B, CRISP3, NDUFA1, DAZL, PGA4, ARL16, DCTN1, MT1E, ERBIN, TMEM123, SLC35F4, DYNLRB1, EFCAB6, CIMAP1A, TM9SF3, ANKRD34B, SMG6, HACD3, PLET1, SPOUT1, RABEP2, ITPRID1, NANOS1, PRM3, SORCS3,
LRRC43, CCDC13, HLA-DRA, PRDM14, CES1, ACCSL, NINJ1, VPS52, CYFIP1, CISD2, SPMIP8, EMILIN3, KCTD20, REP15, APOE, ARL15, KARS1, RAP1B, CMTM4, GBA2, ATP5F1C, EDDM3B, ASCC2, GABRE, GGT6,
PLA2G6, MAGEB1, RPL36, NAA50, FASTKD4, RASSF4, MTA2, EIF1B, EIF5B, DUSP15, NOC2L, AGBL1, LAMP5, SMDT1, SMPD3, TIPRL, CCL24, PCDHB4, DOCK5, RBL2, WNT2, OR2T10, YIF1B, PECR, CUTA,
ATP6V0E1, THSD7B, LENEP, PNPLA2, FAM131C, TFIP11, SURF4, WDR82, RNASE6, DMRTA1, SPACA9, EFCAB12, RTN3, TMEM167B, ARIH2, ITGBL1, FAM216B, NDUFB9, UTS2, PSME3, MEIG1, SPATA12, ZFHX4, USP19, COCH,
PTPN9, UGT3A2, PKN1, GRPEL1, DCAF15, HMCN1, FARP2, KRTAP8-1, FAM167A, UBE2V1, HOXD12, ADGRD2, KRTCAP2, PRRC2A, EXT2, ERAP2, VIT, H2AC6, STX7, CCDC141, PUM1, TP53INP1, SELENOW, RMDN1, TCN2,
RPL23, EPB41, CAV1, MGAT4A, SMCO3, SLC27A4, PCBP1, OR4C3, ELOVL7, PEX13, LUM, TRIM67, ODAD3, SLC25A20, ANAPC16, HROB, IFITM2, ALDH1B1, MIB2, YIPF4, NOSTRIN, GDE1, TRIM58, LLGL2, CHCHD5,
SMN2, KLF10, RPS3, COX7A2, EEF1D, GCNT4, DAPL1, MRPL16, PYGB, RAD23B, RPL10A, PBLD, H1-4, UGT2B17, CALCR, CNIH1, INTS14, PIP5K1A, NXPE4, PHKG2, NLRP12, DLG1, SIVA1, PLP2, TMF1,
TRPM4, MS4A7, GPD1, CCDC159, PATL1, FMN2, PRKAB1, IYD, SLC52A1, FBXO25, ASDURF, APH1A, SETD4, JCHAIN, TPM2, G6PC1, CCDC15, KPNA1, IGSF9B, PRMT7, APOL5, C1S, CS, CYTH3, EIF4H,
PAX9, DNASE1L1, SHISAL2B, RAB11A, RPS9, ACTR10, SLC28A2, UQCRC1, HEY2, SALL1, ARL4A, A1CF, KLHL30, TMEM184A, CEACAM4, INO80B, IL36R, CRKL, USP39, FXR1, LRRC3, TRIM60, MCRS1, HSPA1A, NDUFB5,
DLGAP2, MIER1, JKAMP, TEKT2, TMEM63A, GNL2, KASH5, COL6A6, ACSL3, CYP3A5, CHRNA1, CHIA, DNAJC7, CIAO1, ADGRB3, SULT1A2, ATP5IF1, GPR45, DYNLL1, GLTP, CRLS1, ATP5MC1, TNFRSF6B, GCLM, CMTR2,
CMTM2, CCDC82, SPCS2, KLK10, SF3B1, HIBADH, FAR1, KCNN2, KCNS2, KCNJ6, SAXO5, TVP23A, MDH2, RPS18, GNA15, TIA1, PTPMT1, CA13, NDUFS6, SLITRK5, EZH1, USP36, SLC37A1, FAM151B, HLA-DQA1,
ACBD7, MRPS30, WDR88, SMIM24, TENM2, NDFIP2, OR6K3, AP2S1, ZNF484, APBA1, MT1X, SLAIN2, CIRSR, CLEC17A, B3GNT3, ACP5, DCC, RPS14, ARGLU1, COX8C, MYO1E, NAXE, ACSM1, ATP6V0C, SYCE3,
EIF4B, RAB3IP, DNAJC2, ANKRD33B, TMEM253, TNFRSF25, CD9, EIF2B5, PTPRQ, IDS, KRTAP23-1, DRC7, UNC5CL, INO80C, SLC51A, MCRIP1, FITM1, EYA2, PALS1, SERINC2, YPEL4, NAT9, PARP6, CSRNP3, TGFBR2,
CCL19, CHRAC1, H2AC20, EPHA8, PAX4, ARPC1A, SPNS2, TMSB4X, SERBP1, KMT5B, UBL5, MTFR1L, DYNLL2, HLA-DRB3, SEPHS1, CDCA3, LRRC73, MAP3K11, TRPM1, ZYG11A, SMARCE1, CCDC158, ZNF471, PDCD5, TM9SF2,
ASB5, HMGB1, ALG13, UBTD2, HHLA2, SH3BP2, MON1B, HMOX1, RPN1, DHX38, SHMT1, CSNK2B, GLI2, SLITRK2, EXOC7, PIWIL2, CHMP5, SPRY3, URI1, FAM89A, ZNF66, PPID, RETNLB, DISC1, ALOXE3,
VPS37A, OCIAD1, RPL19, CYP2C9, COX7A2L, POLR2L, ZNRD2, TMEM140, SYT9, RNF43, ATL1, TPT1, RASL11A, HAX1, IL36B, RSL1D1, GLT6D1, SLC5A4, DZANK1, ISG20L2, MRPS24, RAVER2, IL2RG, IGFBPL1, PPEF1,
TCEA1, ZIK1, RASL10A, PRCP, HLA-DMB, SPSB3, SLC4A2, TNPO1, SYAP1, GPR22, BCKDHA, MRGPRD, RHOB, RDH5, SPAG16, DEFB121, HMGN4, DUOXA2, ZG16B, ERAL1, RPL36A, TBPL1, XAF1, NCKAP1, ASAH2,
TMEM14A, HPS3, SMNDC1, RPL29, PLA1A, OR6P1, CCDC12, SECISBP2, CUX2, MRPS22, TMEM132C, FHIP2B, CAPN15, PIP5KL1, KIAA2012, GNG10, TMED2, UCK2, CCDC69, ERCC5, TRMT112, GID8, MGP, PTBP3, RYR3,
DLGAP1, UMOD, FAM180B, DCTD, PIK3C3, SMAP1, OR51G1, EML3, CES3, ATG4B, CALM1, RASSF7, BDKRB1, ZBTB48, SFXN1, PLPP5, SPCS3, UTS2B, RNF128, GAA, ARAF, PSMB1, NPNT, OCIAD2, DMRTA2,
GPR3, TOP2B, CLYBL, BPIFB6, UGT2B4, HMCN2, ACBD4, HMGCR, GUCY1A2, HIGD1A, WDR83OS, FAM111A, DEFA6, LMAN1, GLYR1, ESD, ZFAND1, TJP3, USP44, MICOS10, CALM2, SAP30BP, OTOL1, SYNGR4, UQCRB,
TMEM35B, OXCT2, LYG1, P2RX6, CRIP2, HAL, HMGN5, ETS1, AIMP2, ZP2, MAGEB16, ZNF391, VSIG10, PEBP4, ENPEP, YBX1, DYNLT1, RHBDL2, LYPLA1, SORBS1, UBE2R2, VEGFB, KCNJ15, CMIP, TH,
POLRMT, TXNDC17, MGMT, COMMD6, TIMP4, PCCA, ILF2, PM20D1, APOL3, CHCHD1, IL36RN, TSKS, PPARA, LAMTOR5, OR10X1, EIF4A3, COX5A, ASIC2, RETREG1, LAD1, CCDC172, EMC9, DCSTAMP, CHODL, TIMM17B,
COX6C, SIM2, SMURF2, G3BP1, SNRPD3, CABP5, MCEE, VAPA, IGSF8, EDARADD, ITIH6, FAHD1, SULT1E1, OARD1, PCBP2, RNASEK, PHGR1, IFI30, MTERF4, MCHR1, TNFSF4, PHAX, GLO1, CDK16, IMP4,
IFITM3, AQP11, CDK9, RAD9A, FAM177A1, NTMT1, OR4X2, APOA1, TMEM50A, PIAS1, H2AC12, CENPT, LOC102723553, CACNG1, MIF4GD, ZHX1, ACADVL, EGLN3, KBTBD12, UGT2B28, TFCP2, MS4A5, EIF2S3B, MTA3, MRPL39,
SLC46A2, ENTPD8, IRF6, NEUROD4, AJAP1, KIF1A, STX4, TLX3, DBX1, RPRD1A, LCNL1, FMO1, SRP14, ARSA, GSTK1, PSMA1, NDUFV2, MINPP1, KLHL14, BCKDK, EVC2, DACT2, SMG5, TMBIM6, SLC35F3,
FAM78B, TMBIM1, ZNF157, POMK, ABCG4, NT5E, KCTD5, RCC2, PCDHA6, FFAR4, NHEJ1, DQX1, TMEM176B, GPC2, RPL7L1, PODNL1, HNRNPH2, MED25, MYD88, KSR1, RNF123, TIMM44, CAMKV, SLC39A14, TNFAIP2,
PARP9, KRT19, GPER1, IFI44, ROMO1, TRIML2, IZUMO3, UQCRH, SSX2, ROPN1L, PEX26, TMEM176A, CCL20, GOT1L1, YPEL3, ODAD1, SCEL, SUMO1, ISG20, GPR88, CCL13, COX4I1, SNRPB, SRRM3, SEC23A,
FKBP5, OLR1, TEX11, HINT2, WNT7B, GOLGA2, MED17, TREML2, ANO6, POLD2, NABP1, GTF3C5, IL22RA1, SCAMP4, ARRB2, P2RX2, RPS7, METRNL, CDKL1, CRISPLD2, LIN28A, GNB2, CLDN8, OR8K1, SLC38A4,
ALPG, QRFP, NPIPA5, CYP3A4, TARM1, NFX1, MCCD1, MINAR2, H2AZ2, ELAVL2, KITLG, DSTN, ATP5MF, ASXL1, CTPS1, CLTB, GPR31, PSMA3, MRPL1, UACA, RTL4, FKBP8, MYH15, ITGB1, MGAT5B,
PIGS, DHRS4L2, UBA2, UCP3, TSPAN17, CD300LD, DAPK2, EIF3CL, SRI, MAN2B1, PLAAT2, NELFCD, RGS12, MOGS, DNAJC3, SLC4A11, DNAJC11, RIPK1, OTOR, SCTR, PACSIN2, CLVS1, CHST5, EPCAM, STX18,
TMEM87B, UQCRFS1, DPYSL4, RMP64, GCNT1, CBY1, PRSS55, PIEZO1, PREB, GPR4, FOXD3, GATM, HNRNPH3, H3-4, ATRAID, AHSP, TPPP3, RTP5, HINFP, SLC9A1, ALDOB, YY2, NDUFB6, KRT24, ANTXR2,
PTPN3, FCGBP, ACBD5, SNURF, SIN3B, ZER1, KIF6, GART, NDUFB4, UMAD1, COXFA4, NFIX, PSPC1, NMD3, MCU, HOXC11, HLA-DRB5, SLC39A9, COX5B, DHRS11, DIP2A, PDE10A, LRRC15, YPEL1, TTC7A,
OSTC, RPL35, TCEA3, TRIM25, SELENOF, BNIPL, PCDHB10, CALML3, ACAP1, MRLN, DTD1, CDX2, LACTB2, CERT1, NT5DC4, COQ10B, TRAPPC5, MORF4L2, TOMM5, POLD4, HMGB3, GPAA1, HDGF, BMPR1B, ZFAND2A,
RPL23A, TDRD12, GGA1, NME2, NR0B2, SIX2, NLRC4, RAB11FIP4, ANP32B, GEMIN7, FBXO22, RPN2, ACSF2, RTP3, CDIPT, RMND5A, THRAP3, UBE2QL1, ECT2L, EVX2, NONO, APBB3, GPD2, CYLC1, RAB41,
PRKAA1, VPS29, TMBIM4, SLX1B, MTMR10, ABCC2, NPC2, ATP8B1, GOLGB1, APPL2, SLC4A5, ZBED2, BIRC7, ERLIN1, TIMM50, PROKR1, H2AC14, ZNF358, ZFYVE19, STAU2, SSBP3, PGGHG, IMPACT, ADAD2, TBX22,
OTP, SELENOI, NDUFS5, IARS1, DRD1, ILKAP, H1-2, ANKRD30A, SLC35G1, ACSS3, ROGDI, COLEC10, RSRC1, CKMT1A, EMILIN1, TRA2B, ADGRB1, SLC4A9, CSF3, CLEC4C, OAF, TMEM207, YIPF5, TMEM252, IFNE,
ARF4, SYPL2, GJC3, CCNB1IP1, MS4A10, PHEX, CNN3, ATP5PD, FPR2, AP1G2, TARBP1, JMJD6, DMBT1, TFDP2, ZNF660, GPR12, LKAAEAR1, TMEM181, ARIH1, SLC25A6, NUDC, SOX13, DGKZ, MMP26, DPP4,
UHMK1, LAMTOR1, DEFB127, ELP2, CLDN15, RNPC3, KCTD12, PDCD2, KANK4, MAT2B, CD163, ATG16L2, EEF2, RPL36AL, UQCRQ, XKR3, GDI2, HSF1, C1QTNF2, ZNF70, SERPINB6, TMEM65, XKRX, MRPL51, GCSAML,
LPAR4, CCDC107, SEMA6C, STPG4, TNFSF18, ANKRD28, DNAJC21, ADD3, H2AC21, CHRNA4, RIDA, LMO7, SNAPC3, ATP5ME, VOPP1, TENT2, VWA5B1, USF2, ADIRF, TRAPPC10, ITGA7, MOGAT3, COMMD9, UPF1, VAV2,
ZNF620, BTG1, TREM1, PAPOLB, SLC35F5, SELENOV, MRPL49, TMEM74B, SRRM4, H2AP, COA1, GDF10, MEGF11, PPEF2, CREB3L3, TRIB3, PRAP1, MRPL52, UBE2U, CDC37, PIWIL3, CYBB, MSL1, GRIN2D, ANKLE2,
GSG1L, PXT1, PRMT8, OR5V1, RHOT2, LRRC59, MMP14, ZNF280B, MRPL55, TRABD, LRP5, KCNA10, LGI3, OAT, NDUFA3, SRSF2, PLPP3, SLC40A1, SNAI1, LUC7L, ABHD1, CAMTA2, CST3, SP140L, ERGIC2,
SLC9A3, TMEM230, GRM3, ARHGEF16, LYPD2, PRXL2B, FBXO3, CTDSPL, CCDC160, NLRC5, NR1I2, SLC39A5, SOWAHA, TOMM20L, CARD10, LDHAL6A, GTF2F2, TBR1, NPY5R, PRPF31, STMN4, RFPL4AL1, ANKRD34C, ZNF474, TUBGCP6,
MRPL36, DNAAF3, FBLIM1, IMPDH2, ATP5F1A, EHHADH, DCAF11, KLRG2, NUP210L, TMEM129, LOC107987479, FASTKD2, VPS26C, TMC2, DGLUCY, DCAF13, AAGAB, ZEB2, ATP5MC2, CES2, OR10V1, MYORG, LGALS3, H2AC11, SYMPK,
INPP5J, AKAP7, HMHB1, DPPA2, MED14, NDUFA10, TPH2, DAD1, GRAMD1C, NEUROG2, AGR2, CNOT7, TMEM151A, AQP10, MANBAL, CNIH4, ATP6V1E1, HDHD2, APLP2, HNRNPLL, RPS29, CNGB1, MRPL4, GOLT1A, CMYA5,
TMEM9, CAVIN2, VASP, ATOH7, TEX14, BACH2, PCYT1A, TMUB2, KCNT1, GSKIP, GALNT6, OSER1, LAPTM4B, TCAF2, MTFR1, ATP2A3, KCNQ3, NLRP4, LRRC69, OR10D3, TRIP4, MARCHF5, RARA, EFCAB10, SERPINE2,
NDUFAF3, MED21, EWSR1, OR51T1, ABCD1, CCNL2, MSMP, RAB6A, AKAIN1, VPS54, COG4, WBP1L, NMI, GPS2, GTF2I, STAC2, DUSP19, HTR1A, EN1, ZNF280A, NUMA1, FSD2, PCDHB12, H2AC7, CREB1,
IGFALS, FRYL, POPDC3, TKT, GPR83, PFKFB2, SEC22C, CACNG5, TENM1, RIPPLY1, NYAP1, ERN2, OTOP3, C1QBP, HEXB, RPSA, AMFR, CCDC185, ARV1, HNRNPAB, CLN3, RPL35A, TM4SF4, LRRC4B, SLC22A14,
HESX1, ECI1, DEFB129, ALOX5AP, SLC13A2, IGDCC3, RAB24, CYP2S1, NAALADL1, IER2, SLC2A4RG, HHIPL2, MAZ, CCNG1, GTF2H2C, TRIM47, F7, RBBP7, PARP12, SPINT2, MYLIP, PYY, AKR1C3, TMPRSS11F, EMB,
CCIN, EIF2D, NOL4, PI4K2B, BPIFB2, PLCXD3, NR2C1, TGFBI, CASP7, ST13, SET, THRSP, ZFPL1, CELSR3, CINP, BPTF, CDR2L, DRAXIN, CD3D, SERINC4, NHSL3, BORCS7, BAAT, ITFG1, VRTN,
ACOT7, PRKAB2, ECHDC2, NR4A1, EXOC6, RBM34, TSNAXIP1, KRTAP21-3, SPG21, GUCA2B, ATP5MG, MAGEA11, GLYCTK, EEPD1, VAX1, ATP1B1, ACAD8, EPHB2, HLA-DQB2, OR10S1, UQCRC2, IRAK1BP1, GGA2, LGALS4, KY,
COLGALT2, WIPI1, SSMEM1, UQCC1, TBC1D10B, IFI6, SCCPDH, SLC25A39, RESP18, SP100, TRIP10, DENND1C, ZXDA, TBC1D1, SRGN, DHCR24, TOM1, FAM3B, COX6B1, TNFRSF12A, RHPN1, HEBP1, FERMT3, FBL, TSACC,
COQ8A, TMEM14C, NLRP6, KRT37, RXRB, MUC6, SSNA1, FBXO31, ZNF488, DEFB135, WDR20, MAPK8IP2, KLC4, SLC44A2, ANAPC2, FSTL4, COL20A1, COPG2, ZBTB7B, CPB1, HACL2, BET1L, BDH1, FBXL6, TCP11X2,
PDCD1LG2, TM6SF2, NCAM2, C1GALT1, ZNF891, PSMD2, OR52E2, RPS6KB2, H4C7, MRPL10, PLXNB1, SSR3, LRRC53, PLB1, PRR7, LGR6, BBOX1, DHH, ATP5MC3, LMF2, UGT2B15, ICMT, SPDYC, GRM7, ZNF569,
IFIH1, FAM120AOS, ARFGAP2, KLHL11, HNRNPK, FOXRED1, TOGARAM2, RALGPS1, CD8A, ARRDC4, MRPL32, EPHA6, PDE4DIP, APOC3, ABCG8, SMIM15, SPX, MRFAP1, RUVBL2, TMEM225, TMEM256, PCYT2, PPFIBP2, TMEM266, ARL6IP5,
IL6R, CHMP4C, TMEM17, NKPD1, CISD3, ARL6IP4, PRSS27, IGSF22, SLCO2B1, GFRAL, XRCC6, CCDC124, SCARA5, MRPL43, KERA, NDUFC1, STK26, KDM4C, THOC7, NAGS, RBCK1, NOBOX, POGZ, OR1Q1, GPR21,
CD58, NDUFB10, EHBP1L1, DMTF1, CNTF, H3C13, TSC22D3, SYCP2L, RHOG, CEACAM16, VWA3A, OTUD7A, IGF2BP3, RALGAPA2, HEATR9, CLDN9, NRIP3, DEDD, ANPEP, COPB2, LETMD1, PGC, S100Z, SNX31, SNX13,
TBC1D23, NPC1L1, GLT1D1, RAB3B, DHRS1, IFITM5, PDZK1, CD81, PHF5A, BMF, MT1F, ZBTB38, MCIDAS, PRAME, SMOC2, NMRAL1, FAM161A, CPA2, UNC93B1, ZNF664, ZNF214, PHETA1, GOLPH3, PCNP, ENO1,
CRISPLD1, MGST3, ARSD, POLR2C, TMEM52B, VSTM2L, MALSU1, RPL22, TAS1R1, EGLN1, GABRA4, DOCK6, MRPS2, MLF2, ARL2, APOA4, TBC1D15, CELSR2, SRRM2, TBX19, UQCR10, ANGPTL4, RIPPLY2, TRAM1, SHROOM4,
SMC3, ZNF789, BRINP2, TMEM126A, GTF3C6, FIS1, CDH8, PTMA, ECHS1, CCNT2, ZNF385D, AKAP8L, H2AC1, TNFRSF11A, ITCH, RPL27, PDLIM7, ALKBH7, AFG3L2, CACNA1E, TMEM150B, SLC7A10, RAB30, CNTNAP3, EIF3I,
MTIF3, RAN, S100A4, RPS4X, CXCL11, TMEM167A, SUCLG2, SLC71A1, DYM, ACMSD, LPAR6, U2SURP, SCOC, GSTO1, KHDC3L, EXOC1, RPS2, CYP4F3, AUP1, ELP5, IL13, PPP1R12C, MUC4, ABCB8, SF3A2,
MOAP1, PGAP3, CAPZA3, LRRC72, RPL26, HOXC5, MAP9, AP1AR, STXBP6, NPM1, OLFM4, PPDPF, TTC17, DPF2, SYNDIG1L, TPD52, EFNA5, RND3, CDH9, SLC5A9, WDR70, OR8U3, SIRPA, PLSCR5, TFG,
RTN4RL2, PLA2G5, OTULINL, SFTPA2, C8G, UGT2B11, SPATA31E1, RNF149, FLVCR1, CNOT11, FUT6, NALF1, COL6A3, SDHC, TBX18, FHIP1B, GTPBP2, CNBP, DAZAP2, RPL37A, SCN1A, BCL2L15, PCDHAC2, SIGLECL1, ACAD10,
MACROH2A1, CHP2, HLA-DQA2, MROH2A, DDC, HSPA5, EDAR, DOK4, CHGB, TMEM74, PLD5, MRPL34, RPS27L, TBC1D17, MXRA7, PLIN2, CFAP46, PXDNL, ENTPD4, LLPH, CCDC68, KHK, RNF34, TMEM37, MBOAT1,
GYG1, HDDC3, FAM186A, SIRAL1, SELENON, LHX6, PDXP, KIF25, DPEP1, MC4R, FAM13A, EMP3, TMEM190, VWA2, POFUT1, TMIGD1, CREG1, HDX, MT1H, AKNA, ENTHD1, PHACTR3, PAQR9, BFAR, NOX4,
SH2B1, CLEC2A, PPP2R3C, NLRP13, UGT2A2, MT2A, HNRNPM, AP3M1, GAREM2, TRAP1, FZD10, SCARB2, CYP4Z1, OR4C15, INSYN2B, ZC3H18, TBC1D22A, TMPPE, IKZF2, GABARAPL2, ISOC2, CYB5A, TMEM14B, CBR1, PADI3,
INO80E, PEX5, CCKAR, RPL10L, FUS, FBN3, LEPROTL1, ACY3, RSPRY1, SGPP2, CPT2, FAM3C, SCN4A, RPL13A, GALK2, ROPN1B, SMUG1, FRMPD2, PLCL1, CEP70, ETFB, SLCO1B1, WNT6, OR52N1, RSPH10B,
PCDH17, MRS2, ARL6IP1, ABCF3, XRN2, TNFRSF10B, FIP1L1, FAT1, RAB8A, GALE, MYO5B, MT1G, ABHD2, DACH2, SVIP, SLC35A1, RPS20, KRT86, PLEKHS1, BSPH1, WNT8A, YWHAZ, COA3, SDF2L1, AMDHD1,
ABCC6, GALNS, SSR1, CLTC, USF1, ZFAND6, PIK3R2, GRM5, CEP126, FUBP3, NDUFAF2, SH2D1B, POLR3E, SLC25A5, DNMT3B, NAP1L1, PLEKHD1, CIMAP1B, TNIP3, RSPO4, RAET1E, ASAH2B, GUCA1B, LGSN, ITM2B,
OR4C16, SYNGR3, STARD3, KRT20, LEKR1, DYRK4, WNT3A, TRA2A, DPAGT1, CPO, LRRC3B, CNOT3, NEMF, VASH2, FBXL5, RAB8B, EXD1, ZNF831, GARIN6, OR2D3, FRAT2, STRBP, KLF3, AOC1, SYCE1,
PHKA2, RPL27A, MINK1, OAZ3, TAF1C, PHF23, ARHGAP15, TXNDC12, ZNF692, PCED1A, DNAJB11, ZFP36L2, PSMB11, RFESD, HNRNPC, CARHSP1, FAT3, PITPNB, ZZEF1, TP53INP2, LAMTOR4, VAMP2, SCYL1, WNT16, SPHK2,
GTPBP1, ATP12A, FBXW5, MED24, RPS12, INTS8, CDC42EP5, GABARAP, CPSF1, SPIC, UCHL1, SUCLG1, GLRX5, TPK1, DERL3, COPS7B, ACAP3, RABGGTA, KLB, PTPN13, CD59, CFAP47, SERF1A, CARD8, SKAP2,
KRTAP22-1, NHLH1, FGFR1OP2, PRKAG2, IL1RAPL1, TIMM13, CLXN, TMEM63C, FILIP1L, RMND5B, RNF186, EDC4, ALG3, UBTF, MKRN3, SLC35C1, SLC44A1, SLC22A24, DRC10, NDUFA12, ERCC3, SERP1, EFCAB3, PRELID1, BARHL1,
UBE2J2, SCAP, TLR9, MBD3L1, MS4A6A, MRNIP, MANF, MKX, MYO1H, RMND1, LBR, KIAA0319
